Compound: N-Phenethylisatin
Species: Homo sapiens
Database: Probes & Drugs

Targets (4):
- ALDH2 (aldehyde dehydrogenase 2 family member): biochemical pActivity 5.46
- ALDH1A1 (aldehyde dehydrogenase 1 family member A1): biochemical pActivity 7.16
- ALDH3A1 (aldehyde dehydrogenase 3 family member A1): biochemical pActivity 6.35
- PARK7 (Parkinsonism associated deglycase): inhibitor; covalent; biochemical pActivity 6.15
